GO term: riboflavin synthase activity
Species: Candida tropicalis MYA-3404
Database: Gene Ontology annotations
Description: Catalysis of the reaction: 2 6,7-dimethyl-8-(1-D-ribityl)lumazine + H+ = 5-amino-6-(D-ribitylamino)uracil + riboflavin.
Identifier: GO:0004746
Synonyms: vitamin B2 synthase activity
Parent terms: is a transferase activity, transferring alkyl or aryl (other than methyl) groups
Aspect: molecular function
Evidence codes: IEA electronic annotation

Genes annotated directly (1):
- RIB5 (riboflavin synthase): enables, IEA
